Parakeratosis
Homo sapiens, Rat Genome Database disease ontology annotations

Persistence of the nuclei of the keratinocytes into the stratum corneum of the skin. This is a normal state only in the epithelium of true mucous membranes in the mouth and vagina. (Dorland, 27th ed)

Identifier: DOID:9000954
Synonyms: Parakeratoses
Parent terms: is a keratosis
Evidence codes: IAGP association of genotype and phenotype; ISO sequence orthology

Genes annotated directly (3):
- KRT14 (keratin 14): ISO PMID:15809047
- SPINK5 (serine peptidase inhibitor Kazal type 5): IAGP from ClinVar PMID:25741868
- SUV39H2 (SUV39H2 histone lysine methyltransferase): ISO from OMIA PMID:12662268
